microRNA set: Zfpm2
Species: Mus musculus
Database: miEAA, miRTarBase mature

microRNAs (8):
mmu-miR-19a-3p, mmu-miR-92a-3p, mmu-miR-130a-3p, mmu-miR-200c-3p, mmu-miR-20a-5p, mmu-miR-200b-3p, mmu-miR-17-5p, mmu-miR-19b-3p
